heparin proteoglycan biosynthetic process
Caenorhabditis elegans, Gene Ontology annotations

The chemical reactions and pathways resulting in the formation of heparin proteoglycans, which consist of a core protein linked to a heparin glycosaminoglycan. The heparin chain is composed of the repeating disaccharide unit beta-(1,4)-N-acetyl-D-glucosamine-alpha-(1,4)-hexuronic acid, the former being either sulfated or deacetylated on its amino group as well as sulfated on one of its hydroxyl groups, and the latter being a mixture of sulfated and nonsulfated D-glucuronic and L-iduronic acids. Heparin is similar to heparan sulfate but it contains more N-sulfate and O-sulfate groups. Heparin chains are covalently linked to serine/threonine residues (O-linked) of the core protein via a tetrasaccharide linker sequence (xylose-galactose-galactose-glucuronate).

Identifier: GO:0030210
Synonyms: heparin anabolism; heparin biosynthesis; heparin formation; heparin synthesis
Parent terms: is a heparin proteoglycan metabolic process; is a protein O-linked glycosylation via xylose
Aspect: biological process
Evidence codes: IEA electronic annotation; IGI genetic interaction

Genes annotated directly (3):
- hse-5 (D-glucuronyl C5-epimerase): involved in, IEA
- hst-1 (Heparan sulfate N-sulfotransferase 1): involved in, IEA
- sqv-6 (Xylosyltransferase sqv-6;protein xylosyltransferase): involved in, IGI with UniProtKB:Q811B1 PMID:12584198
